# TG(18:1(9Z)/20:5(5Z,8Z,11Z,14Z,17Z)/20:5(5Z,8Z,11Z,14Z,17Z))

Organism: Homo sapiens
Source: Harmonizome dataset HMDB Metabolites of Enzymes
Set type: metabolite
Association: protein-metabolite associations by manual literature curation
Measurement: association by literature curation

Genes (34):
APOA1, APOA4, APOA5, APOB, APOC3, APOE, CD36, CEL, CES1, CETP, CPT1A, CPT1B, CPT2, DGAT1, DGAT2, LIPA, LIPC, LIPE, LIPF, LIPG, LPL, MGLL, MOGAT1, MOGAT2, MOGAT3,
MTTP, P4HB, PLB1, PNLIP, PNLIPRP1, PNLIPRP2, PNPLA3, PNPLA4, SLC27A1

Link: http://www.hmdb.ca/metabolites/HMDB50237
